Organism: Homo sapiens
Source: Harmonizome dataset HMDB Metabolites of Enzymes
Set type: metabolite
Association: protein-metabolite associations by manual literature curation
Measurement: association by literature curation

Genes (34):
CPT1B, APOE, PNPLA3, CEL, DGAT1, CES1, APOB, MOGAT2, MTTP, PNPLA4, PNLIPRP1, LIPF, P4HB, MOGAT1, LIPA, DGAT2, LIPC, CD36, CETP, LIPG, APOA4, APOC3, APOA1, MOGAT3, LPL,
PLB1, PNLIP, APOA5, CPT2, CPT1A, PNLIPRP2, MGLL, LIPE, SLC27A1

Set: TG(24:0/18:4(6Z,9Z,12Z,15Z)/18:2(9Z,12Z))
Link: http://www.hmdb.ca/metabolites/HMDB47590
